Organism: Homo sapiens
Source: Harmonizome dataset COSMIC Cell Line Gene CNV Profiles
Set type: cell line
Association: gene-cell line associations by copy number variation of gene across cell lines
Measurement: copy number variation by microarray

High copy number (30):
CCDC177 PLEKHD1 SRSF5 SUSD6 SHANK2-AS3 MIR3664 TPCN2 MIR548K FADD MYEOV PPFIA1 CTTN FGF3 ANO1 FGF4 CCND1 FGF19 LTO1 CNOT7 MTMR7 MTUS1 SLC7A2 FGL1 PDGFRL VPS37A
FGF20 MICU3 ZDHHC2 SHANK2-AS1 SHANK2

Low copy number (47):
- LOC286083 (uncharacterized LOC286083)
- DLGAP2 (DLG associated protein 2)
- KBTBD11 (kelch repeat and BTB domain containing 11)
- ERICH1 (glutamate rich 1)
- ARHGEF10 (Rho guanine nucleotide exchange factor 10)
- MYOM2 (myomesin 2)
- CLN8 (CLN8 transmembrane ER and ERGIC protein)
- MIR596 (microRNA 596)
- H2BC6 (H2B clustered histone 6)
- HFE (homeostatic iron regulator)
- H2BC4 (H2B clustered histone 4)
- H4C4 (H4 clustered histone 4)
- H1-6 (H1.6 linker histone, cluster member)
- H4C3 (H4 clustered histone 3)
- RHD (Rh blood group D antigen)
- H2BC8 (H2B clustered histone 8)
- H2BC5 (H2B clustered histone 5)
- H2AC6 (H2A clustered histone 6)
- H2AC8 (H2A clustered histone 8)
- H1-4 (H1.4 linker histone, cluster member)
- H3C7 (H3 clustered histone 7)
- H3C6 (H3 clustered histone 6)
- H1-3 (H1.3 linker histone, cluster member)
- H4C5 (H4 clustered histone 5)
- H2AC7 (H2A clustered histone 7)
- H3C4 (H3 clustered histone 4)
- H2BC7 (H2B clustered histone 7)
- ANXA8 (annexin A8)
- GPRIN2 (G protein regulated inducer of neurite outgrowth 2)
- OR4F21 (olfactory receptor family 4 subfamily F member 21)
- TDRP (testis development related protein)
- FBXO25 (F-box protein 25)
- FAM156B (family with sequence similarity 156 member B)
- SSX7 (SSX family member 7)
- XAGE3 (X antigen family member 3)
- SSX8P (SSX family member 8, pseudogene)
- SSX2 (SSX family member 2)
- XAGE5 (X antigen family member 5)
- SSX2B (SSX family member 2B)
- SPANXN5 (SPANX family member N5)
- FAM156A (family with sequence similarity 156 member A)
- RPL23AP53 (ribosomal protein L23a pseudogene 53)
- CSMD1 (CUB and Sushi multiple domains 1)
- ZNF596 (zinc finger protein 596)
- OR2T34 (olfactory receptor family 2 subfamily T member 34)
- OR2T11 (olfactory receptor family 2 subfamily T member 11)
- OR2T10 (olfactory receptor family 2 subfamily T member 10)

Gene set: A253
